microRNA set: PTPN18
Species: Homo sapiens
Database: miEAA, NPInter mature

microRNAs (22):
hsa-miR-101-3p hsa-miR-1269a hsa-miR-127-3p hsa-miR-128-3p hsa-miR-1324 hsa-miR-138-2-3p hsa-miR-144-3p hsa-miR-146a-3p hsa-miR-16-1-3p hsa-miR-27a-3p hsa-miR-27b-3p hsa-miR-299-3p hsa-miR-3064-3p hsa-miR-3064-5p hsa-miR-3065-3p hsa-miR-3118 hsa-miR-323a-3p hsa-miR-346 hsa-miR-508-3p hsa-miR-589-3p hsa-miR-6504-3p hsa-miR-6504-5p
